putrescine biosynthetic process
Danio rerio, Gene Ontology annotations

The chemical reactions and pathways resulting in the formation of putrescine, 1,4-diaminobutane; putrescine can be synthesized from arginine or ornithine and is the metabolic precursor of spermidine and spermine.

Identifier: GO:0009446
Synonyms: putrescine anabolism; putrescine biosynthesis; putrescine formation; putrescine synthesis
Parent terms: is a polyamine biosynthetic process; is a putrescine metabolic process
Aspect: biological process
Evidence codes: IBA biological aspect of ancestor

Genes annotated directly (2):
- azin1a (antizyme inhibitor 1a): involved in, IBA
- azin1b (antizyme inhibitor 1b): involved in, IBA
